Set: mir608
Species: Homo sapiens
Database: Harmonizome dataset GeneRIF Biological Term Annotations
Description: microRNA 608. microRNAs (miRNAs) are short (20-24 nt) non-coding RNAs that are involved in post-transcriptional regulation of gene expression in multicellular organisms by affecting both the stability and translation of mRNAs. miRNAs are transcribed by RNA polymerase II as part of capped and polyadenylated primary transcripts (pri-miRNAs) that can be either protein-coding or non-coding. The primary transcript is cleaved by the Drosha ribonuclease III enzyme to produce an approximately 70-nt stem-loop precursor miRNA (pre-miRNA), which is further cleaved by the cytoplasmic Dicer ribonuclease to generate the mature miRNA and antisense miRNA star (miRNA*) products. The mature miRNA is incorporated into a RNA-induced silencing complex (RISC), which recognizes target mRNAs through imperfect base pairing with the miRNA and most commonly results in translational inhibition or destabilization of the target mRNA. The RefSeq represents the predicted microRNA stem-loop. [provided by RefSeq, Sep 2009] (NCBI Entrez Gene Database, 693193)
Set type: biological term
Association: gene-biological term associations from literature-supported statements describing functions of genes
Measurement: association by literature curation

Genes (2):
- ERBB2 (erb-b2 receptor tyrosine kinase 2)
- MIR608 (microRNA 608)
